KIF1A (Homo sapiens): relations recorded in curated interaction databases

KIF1A interacts with AARSD1 (IntAct/BioGRID) [PMID 28514442]; ADAMTSL4 (IntAct/BioGRID) [PMID 24722188]; ANKFY1 (BioGRID) [PMID 34079125]; AR (BioGRID/HPRD) [PMID 15604093, 24722188]; BCAR1 (IntAct) [PMID 28007913]; CALM1 (BioGRID) [PMID 33961781, 35271311]; CALM2 (BioGRID) [PMID 33961781, 35271311]; CALM3 (BioGRID) [PMID 33961781, 35271311]; CCNF (BioGRID) [PMID 36114006]; CEP152 (IntAct/BioGRID) [PMID 26638075]; CETN1 (IntAct/BioGRID) [PMID 28514442, 33961781]; CFTR (IntAct) [PMID 36012204]; COX15 (IntAct/BioGRID) [PMID 29128334]; CTSD (IntAct) [PMID 32814053]; DISC1 (IntAct) [PMID 31413325]; DOCK5 (IntAct/BioGRID) [PMID 28514442]; DQX1 (IntAct/BioGRID) [PMID 28514442, 33961781]; DSCR9 (IntAct) [PMID 35914814]; DUSP16 (BioGRID) [PMID 33961781]; DYRK1A (IntAct) [PMID 35914814]; EGFR (BioGRID) [PMID 24797263, 28065597]; ESR1 (IntAct/BioGRID/HPRD) [PMID 15604093, 31527615]; FBXO45 (BioGRID) [PMID 33961781]; FGF11 (BioGRID) [PMID 33961781]; FTL (BioGRID) [PMID 33961781].
KIF1A interacts with FXR2 (IntAct/BioGRID) [PMID 24722188]; GATD1 (IntAct/BioGRID) [PMID 28514442]; GIT1 (HPRD) [PMID 12522103]; GRN (IntAct) [PMID 32814053]; HECTD1 (BioGRID) [PMID 33961781]; HNRNPL (BioGRID) [PMID 28611215]; HSCB (IntAct/BioGRID) [PMID 28380382]; IFITM1 (BioGRID) [PMID 34709727]; IMP3 (BioGRID) [PMID 33961781]; KIF1B (IntAct/BioGRID) [PMID 28514442, 32814053, 33961781]; KIF1C (BioGRID) [PMID 33961781]; KIF20A (BioGRID) [PMID 31586073]; KIF5B (BioGRID) [PMID 26344197]; KIFBP (IntAct/BioGRID) [PMID 28514442, 33961781]; LAMP2 (BioGRID) [PMID 34079125]; LAMP3 (BioGRID) [PMID 34079125]; LAMTOR1 (BioGRID) [PMID 34079125]; LMBR1L (BioGRID) [PMID 31073040]; LYPD4 (IntAct/BioGRID) [PMID 28514442, 33961781]; MAPK8IP3 (BioGRID) [PMID 26344197]; MAPRE1 (BioGRID) [PMID 35271311]; MAPT (IntAct) [PMID 35063084]; MDFI (IntAct/BioGRID) [PMID 24722188]; MDP1 (BioGRID) [PMID 28675297]; MED1 (BioGRID) [PMID 15604093].
KIF1A interacts with MID2 (IntAct/BioGRID) [PMID 24722188]; MKRN3 (IntAct/BioGRID) [PMID 24722188]; MTUS2 (IntAct/BioGRID) [PMID 24722188]; NOTCH2NLA (IntAct/BioGRID) [PMID 24722188]; NTRK1 (BioGRID) [PMID 25921289]; NUDCD1 (IntAct) [PMID 29021621]; PCNT (IntAct) [PMID 35914814]; PIPSL (BioGRID) [PMID 33961781]; PKNOX1 (IntAct) [PMID 35914814]; PLEKHA4 (BioGRID) [PMID 31091453]; PLEKHM3 (BioGRID) [PMID 33961781]; PLK1 (BioGRID) [PMID 25659891]; PLSCR1 (IntAct/BioGRID) [PMID 24722188]; PPARG (BioGRID/HPRD) [PMID 15604093]; PRKN (BioGRID) [PMID 35509820]; PRPS2 (BioGRID) [PMID 33961781]; PSMA3 (IntAct/BioGRID) [PMID 24722188]; PSMC3 (IntAct/BioGRID) [PMID 26186194, 28514442, 33961781]; PTGES3 (BioGRID) [PMID 33961781]; PTGES3L-AARSD1 (IntAct/BioGRID) [PMID 28514442]; PTPDC1 (BioGRID) [PMID 28675297]; PTPN3 (BioGRID) [PMID 28675297]; QKI (BioGRID) [PMID 33961781]; RAB7A (BioGRID) [PMID 34432599]; RAB9A (IntAct/BioGRID) [PMID 29568061, 34079125].
KIF1A interacts with RBPMS (IntAct/BioGRID) [PMID 24722188]; RETREG1 (IntAct/DIP) [PMID 26040720]; RFX6 (IntAct/BioGRID) [PMID 24722188]; RGS20 (IntAct/BioGRID) [PMID 24722188]; RILP (BioGRID) [PMID 33961781]; RNF123 (BioGRID) [PMID 29676528]; RNF166 (IntAct/BioGRID) [PMID 26186194, 28514442, 33961781]; RNF31 (IntAct/BioGRID) [PMID 24722188]; RPS6KA2 (IntAct/BioGRID) [PMID 31678930, 32707033]; RSPH1 (IntAct) [PMID 35914814]; RXRA (BioGRID/HPRD) [PMID 15604093]; SIRT7 (BioGRID) [PMID 22586326]; SP1 (IntAct/BioGRID) [PMID 20195357]; SPRED1 (IntAct) [PMID 32814053]; SPRY2 (IntAct/BioGRID) [PMID 24722188]; SPSB4 (BioGRID) [PMID 33961781]; STAU1 (BioGRID) [PMID 30948266]; TAFA3 (IntAct/BioGRID) [PMID 28514442, 33961781]; TEPSIN (BioGRID) [PMID 33961781]; TNIK (IntAct) [PMID 31413325]; TNS2 (IntAct/BioGRID) [PMID 24722188]; TRAF1 (IntAct/BioGRID) [PMID 24722188]; TRIM27 (IntAct/BioGRID) [PMID 24722188]; TRIM35 (IntAct/BioGRID) [PMID 28514442]; TRIM67 (BioGRID) [PMID 33378226, 36215168].
KIF1A interacts with TRIM9 (BioGRID) [PMID 33378226]; TRIP6 (IntAct/BioGRID) [PMID 24722188]; TSPOAP1 (BioGRID) [PMID 24722188]; TTR (IntAct) [PMID 32814053]; VPS26C (IntAct) [PMID 35914814]; WFS1 (IntAct) [PMID 32814053].